# Monocytosis

Organism: Homo sapiens
Source: DisGeNET, all sources
Class: Disease or Syndrome

Score 0.1 to 0.3 (9):
- ELANE (elastase, neutrophil expressed)
- GFI1 (growth factor independent 1 transcriptional repressor)
- KRAS (KRas proto-oncogene, GTPase)
- NRAS (NRAS proto-oncogene, GTPase)
- SRP54 (signal recognition particle 54)
- SLC35A2 (solute carrier family 35 member A2)
- TCIRG1 (T cell immune regulator 1, ATPase H+ transporting V0 subunit a3)
- DDX41 (DEAD-box helicase 41)
- G6PC3 (glucose-6-phosphatase catalytic subunit 3)

Score below 0.1, mostly text-mined (52):
- JAK2 (Janus kinase 2)
- ABL1 (ABL proto-oncogene 1, non-receptor tyrosine kinase)
- CD14 (CD14 molecule)
- CSF2 (colony stimulating factor 2)
- FCGR3A (Fc gamma receptor IIIa)
- FCGR3B (Fc gamma receptor IIIb)
- IL10 (interleukin 10)
- SRSF2 (serine and arginine rich splicing factor 2)
- TET2 (tet methylcytosine dioxygenase 2)
- ADH1B (alcohol dehydrogenase 1B (class I), beta polypeptide)
- AGER (advanced glycosylation end-product specific receptor)
- AGT (angiotensinogen)
- ERGIC1 (endoplasmic reticulum-golgi intermediate compartment 1)
- APOA1 (apolipoprotein A1)
- BCL2 (BCL2 apoptosis regulator)
- BCR (BCR activator of RhoGEF and GTPase)
- RUNX1 (RUNX family transcription factor 1)
- CDH2 (cadherin 2)
- CRP (C-reactive protein)
- CX3CR1 (C-X3-C motif chemokine receptor 1)
- EGR1 (early growth response 1)
- ETV6 (ETS variant transcription factor 6)
- FCGR2B (Fc gamma receptor IIb)
- FLT3 (fms related receptor tyrosine kinase 3)
- HCRT (hypocretin neuropeptide precursor)
- IL3 (interleukin 3)
- IL6 (interleukin 6)
- IL17A (interleukin 17A)
- ITGAM (integrin subunit alpha M)
- ITGAX (integrin subunit alpha X)
- KMT2A (lysine methyltransferase 2A)
- MTTP (microsomal triglyceride transfer protein)
- MYC (MYC proto-oncogene, bHLH transcription factor)
- NPM1 (nucleophosmin 1)
- PTPN7 (protein tyrosine phosphatase non-receptor type 7)
- PTPN11 (protein tyrosine phosphatase non-receptor type 11)
- MOK (MOK protein kinase)
- CCL8 (C-C motif chemokine ligand 8)
- SLC2A1 (solute carrier family 2 member 1)
- TEK (TEK receptor tyrosine kinase)
- TNF (tumor necrosis factor)
- TP53 (tumor protein p53)
- NR4A3 (nuclear receptor subfamily 4 group A member 3)
- CNTNAP1 (contactin associated protein 1)
- SF3B1 (splicing factor 3b subunit 1)
- MLXIPL (MLX interacting protein like)
- DTL (denticleless E3 ubiquitin protein ligase adapter)
- IL23A (interleukin 23 subunit alpha)
- TREM1 (triggering receptor expressed on myeloid cells 1)
- DYM (dymeclin)
- OSCP1 (organic solute carrier partner 1)
- CCR2 (C-C motif chemokine receptor 2)

UMLS: C0085702
